Organism: Caenorhabditis elegans
Source: WormEnrichr library GO Biological Process 2018
Set type: genes annotated to a Gene Ontology biological process

Genes (30):
par-4, unc-101, ect-2, aps-1, sel-2, rga-3, apm-1, rab-5, apg-1, mom-4, ham-1, wts-1, lin-18, par-5, lin-17, sel-12, eel-1, par-2, mom-1, par-1, mom-2, nmy-2, wrm-1, mes-1, oma-1,
lit-1, rga-4, soap-1, mbk-2, chc-1

Gene set: asymmetric protein localization (GO:0008105)
